Organism: Xenopus tropicalis
Source: Alliance of Genome Resources disease annotations
Evidence codes: IEA electronic annotation

Associated genes (8):
- muc5ac (mucin 5AC, oligomeric mucus/gel-forming): marker via orthology, IEA based on MUC5AC (Hsa)
- muc4.2 (mucin 4 gene 2): marker via orthology, IEA based on MUC4 (Hsa)
- apob (apolipoprotein B): marker via orthology, IEA based on APOB (Hsa)
- fscn1 (fascin actin-bundling protein 1): marker via orthology, IEA based on FSCN1 (Hsa)
- mtap (methylthioadenosine phosphorylase): marker via orthology, IEA based on MTAP (Hsa)
- muc1 (mucin 1, cell surface associated): marker via orthology, IEA based on MUC1 (Hsa)
- LOC108647333 (mucin-2-like): marker via orthology, IEA based on MUC5AC (Hsa)
- tymp (thymidine phosphorylase): marker via orthology, IEA based on TYMP (Hsa)

Disease: common bile duct neoplasm
Tumor or cancer of the COMMON BILE DUCT including the AMPULLA OF VATER and the SPHINCTER OF ODDI.
Identifier: DOID:4608
Synonyms: common bile duct neoplasms; neoplasm of common bile duct
Parent terms: is a biliary tract benign neoplasm; is a common bile duct disease; is a Bile Duct Neoplasms
